# PMC11732233-mmc1.pdf-273-PBX2_PBX2

Organism: Homo sapiens
Source: Harmonizome dataset Rummagene Transcription Factor Associations 2026
Set type: transcription factor
Association: gene-transcription factor associations from automated text-mining of biomedical literature
Measurement: association by text-mining

Genes (45):
- RGL2 (ral guanine nucleotide dissociation stimulator like 2)
- MED12 (mediator complex subunit 12)
- ITFG1 (integrin alpha FG-GAP repeat containing 1)
- LAMA4 (laminin subunit alpha 4)
- RELA (RELA proto-oncogene, NF-kB subunit)
- ERLIN1 (ER lipid raft associated 1)
- SREBF1 (sterol regulatory element binding transcription factor 1)
- POLR2C (RNA polymerase II subunit C)
- PLAGL1 (PLAG1 like zinc finger 1)
- HFE (homeostatic iron regulator)
- TUT4 (terminal uridylyl transferase 4)
- USP33 (ubiquitin specific peptidase 33)
- MYL4 (myosin light chain 4)
- SLC25A16 (solute carrier family 25 member 16)
- VAPB (VAMP associated protein B and C)
- DENND6B (DENN domain containing 6B)
- FNBP4 (formin binding protein 4)
- CCNJL (cyclin J like)
- SNAPC3 (small nuclear RNA activating complex polypeptide 3)
- LUZP1 (leucine zipper protein 1)
- ZNF672 (zinc finger protein 672)
- CHAT (choline O-acetyltransferase)
- ST6GALNAC4 (ST6 N-acetylgalactosaminide alpha-2,6-sialyltransferase 4)
- MEAF6 (MYST/Esa1 associated factor 6)
- GOSR2 (golgi SNAP receptor complex member 2)
- SHOC2 (SHOC2 leucine rich repeat scaffold protein)
- EFCAB11 (EF-hand calcium binding domain 11)
- NIN (ninein)
- PIAS1 (protein inhibitor of activated STAT 1)
- OR7C1 (olfactory receptor family 7 subfamily C member 1)
- TOM1L1 (target of myb1 like 1 membrane trafficking protein)
- ZNF232 (zinc finger protein 232)
- AGO4 (argonaute RISC component 4)
- ANGPTL7 (angiopoietin like 7)
- KRTAP5-9 (keratin associated protein 5-9)
- SHC1 (SHC adaptor protein 1)
- RNF146 (ring finger protein 146)
- ATP5PO (ATP synthase peripheral stalk subunit OSCP)
- KIR2DL4 (killer cell immunoglobulin like receptor, two Ig domains and long cytoplasmic tail 4)
- RNF141 (ring finger protein 141)
- SPATA6 (spermatogenesis associated 6)
- RRAGB (Ras related GTP binding B)
- KDM6A (lysine demethylase 6A)
- MLF1 (myeloid leukemia factor 1)
- RAP1GDS1 (Rap1 GTPase-GDP dissociation stimulator 1)

Study: PMC11732233
